# CCR chemokine receptor binding

Organism: Bos taurus
Source: Gene Ontology annotations
Aspect: molecular function
Evidence codes: IBA biological aspect of ancestor; IEA electronic annotation

Binding to a CCR chemokine receptor.

Genes annotated directly (1):
- CCRL2 (C-C motif chemokine receptor like 2): enables, IEA

Genes annotated directly: enables, IBA (14):
LOC508666, CCL4, XCL2, LOC100297044, CCL26, LOC504773, LOC616364, CCL21, CCL5, CCL11, CCL2, CCL8, CCL3, P80343

Further genes annotated to more specific terms (29):
- DEFB3 (defensin beta 3)
- A0A3Q1ME63
- LOC112444619 (beta-defensin 130B-like)
- NARS1 (asparaginyl-tRNA synthetase 1)
- A0A3Q1LIK8
- DEFB13 (Beta-defensin 13)
- CCL27 (C-C motif chemokine ligand 27)
- TAP (tracheal antimicrobial peptide)
- A0A3Q1M0J5
- A0A3Q1M914
- LOC789175 (beta-defensin 103B-like)
- O18815
- LOC100296670 (beta-defensin 107A)
- LOC132344086 (beta-defensin 103A-like)
- LAP (lingual antimicrobial peptide)
- LOC112444617 (beta-defensin 109-like)
- CCL20 (C-C motif chemokine ligand 20)
- DEFB7 (defensin beta 7)
- EBD (enteric beta-defensin)
- CNIH4 (cornichon family AMPA receptor auxiliary protein 4)
- DEFB2
- G3MXI5
- DEFB10 (beta-defensin 10)
- DEFB6 (defensin beta 6)
- MSMP (microseminoprotein, prostate associated)
- DEFB5 (defensin, beta 5)
- DEFB1 (beta-defensin 1)
- DEFB12
- DEFB4A (defensin, beta 4A)

Identifier: GO:0048020
Synonyms: beta chemokine receptor binding
Parent terms: is a chemokine receptor binding
Child terms with annotated genes: CCR1 chemokine receptor binding (1); CCR2 chemokine receptor binding (1); CCR3 chemokine receptor binding (4); CCR5 chemokine receptor binding (2); CCR6 chemokine receptor binding (25)
